# mitotic spindle organization (GO:0007052)

Organism: Rattus norvegicus
Source: miEAA, GO Annotations indirect mature

microRNAs (1):
- rno-miR-132-3p
